# TG(18:1(9Z)/18:1(9Z)/20:2(11Z,14Z))[iso3]

Organism: Homo sapiens
Source: Harmonizome dataset HMDB Metabolites of Enzymes
Set type: metabolite
Association: protein-metabolite associations by manual literature curation
Measurement: association by literature curation

Genes (26):
- MTTP (microsomal triglyceride transfer protein)
- DGAT1 (diacylglycerol O-acyltransferase 1)
- LIPF (lipase F, gastric type)
- APOC2 (apolipoprotein C2)
- PNLIPRP3 (pancreatic lipase related protein 3)
- LIPC (lipase C, hepatic type)
- CEL (carboxyl ester lipase)
- PNPLA2 (patatin like domain 2, triacylglycerol lipase)
- LIPG (lipase G, endothelial type)
- MOGAT3 (monoacylglycerol O-acyltransferase 3)
- PNPLA4 (patatin like domain 4, phospholipase and triacylglycerol lipase)
- P4HB (prolyl 4-hydroxylase subunit beta)
- PNPLA3 (patatin like domain 3, 1-acylglycerol-3-phosphate O-acyltransferase)
- PNLIPRP1 (pancreatic lipase related protein 1)
- LPL (lipoprotein lipase)
- DGAT2 (diacylglycerol O-acyltransferase 2)
- MGLL (monoglyceride lipase)
- MOGAT2 (monoacylglycerol O-acyltransferase 2)
- PLB1 (phospholipase B1)
- PNLIP (pancreatic lipase)
- PLIN4 (perilipin 4)
- PNLIPRP2 (pancreatic lipase related protein 2 (gene/pseudogene))
- CES1 (carboxylesterase 1)
- GPAT3 (glycerol-3-phosphate acyltransferase 3)
- LIPE (lipase E, hormone sensitive type)
- MOGAT1 (monoacylglycerol O-acyltransferase 1)

Link: http://www.hmdb.ca/metabolites/HMDB10461
